Reynolds syndrome ORPHA:779
Homo sapiens, Enrichr library Orphanet Augmented 2021

Set type: genes associated with a disease
Resource: http://www.orphadata.org/

Genes (101):
- HNRNPK (heterogeneous nuclear ribonucleoprotein K)
- LRR1 (leucine rich repeat protein 1)
- NOL11 (nucleolar protein 11)
- TACC3 (transforming acidic coiled-coil containing protein 3)
- SASS6 (SAS-6 centriolar assembly protein)
- CDCA7 (cell division cycle associated 7)
- TMPO (thymopoietin)
- FBXO5 (F-box protein 5)
- LBR (lamin B receptor)
- PPP1CC (protein phosphatase 1 catalytic subunit gamma)
- MCMBP (minichromosome maintenance complex binding protein)
- MIS18BP1 (MIS18 binding protein 1)
- SUZ12 (SUZ12 polycomb repressive complex 2 subunit)
- CBFB (core-binding factor subunit beta)
- CENPK (centromere protein K)
- BLM (BLM RecQ like helicase)
- SRSF7 (serine and arginine rich splicing factor 7)
- RPIA (ribose 5-phosphate isomerase A)
- HNRNPC (heterogeneous nuclear ribonucleoprotein C)
- PRPF40A (pre-mRNA processing factor 40A)
- PRPF38A (pre-mRNA processing factor 38A)
- DCP2 (decapping mRNA 2)
- ORC1 (origin recognition complex subunit 1)
- ARL6IP6 (ARF like GTPase 6 interacting protein 6)
- EIF2S3 (eukaryotic translation initiation factor 2 subunit gamma)
- PGM2 (phosphoglucomutase 2)
- FANCD2 (FA complementation group D2)
- METTL4 (methyltransferase 4, N6-adenosine)
- FANCI (FA complementation group I)
- HAUS1 (HAUS augmin like complex subunit 1)
- KIF20B (kinesin family member 20B)
- MGME1 (mitochondrial genome maintenance exonuclease 1)
- DBF4 (DBF4-CDC7 kinase regulatory subunit)
- HDAC1 (histone deacetylase 1)
- STK26 (serine/threonine kinase 26)
- SGO1 (shugoshin 1)
- NEMP1 (nuclear envelope integral membrane protein 1)
- SRPK1 (SRSF protein kinase 1)
- ARHGAP19 (Rho GTPase activating protein 19)
- TDP1 (tyrosyl-DNA phosphodiesterase 1)
- ASF1B (anti-silencing function 1B histone chaperone)
- E2F2 (E2F transcription factor 2)
- HNRNPF (heterogeneous nuclear ribonucleoprotein F)
- CYRIB (CYFIP related Rac1 interactor B)
- LYAR (Ly1 antibody reactive)
- NUP160 (nucleoporin 160)
- ZNF92 (zinc finger protein 92)
- BAZ1A (bromodomain adjacent to zinc finger domain 1A)
- ANP32A (acidic nuclear phosphoprotein 32 family member A)
- E2F3 (E2F transcription factor 3)
- MOB1A (MOB kinase activator 1A)
- ALG6 (ALG6 alpha-1,3-glucosyltransferase)
- ATAD5 (ATPase family AAA domain containing 5)
- ERI1 (exoribonuclease 1)
- TMX1 (thioredoxin related transmembrane protein 1)
- GMCL1 (germ cell-less 1, spermatogenesis associated)
- TGDS (TDP-glucose 4,6-dehydratase)
- PTBP3 (polypyrimidine tract binding protein 3)
- RPA2 (replication protein A2)
- BORA (BORA aurora kinase A activator)
- NUP50 (nucleoporin 50)
- EZH2 (enhancer of zeste 2 polycomb repressive complex 2 subunit)
- SRSF10 (serine and arginine rich splicing factor 10)
- DHX9 (DExH-box helicase 9)
- TOPBP1 (DNA topoisomerase II binding protein 1)
- RNF138 (ring finger protein 138)
- SMC4 (structural maintenance of chromosomes 4)
- SINHCAF (SIN3-HDAC complex associated factor)
- XRN2 (5'-3' exoribonuclease 2)
- DCK (deoxycytidine kinase)
- WDR76 (WD repeat domain 76)
- DEK (DEK proto-oncogene)
- POLG2 (DNA polymerase gamma 2, accessory subunit)
- SNRNP40 (small nuclear ribonucleoprotein U5 subunit 40)
- EXOSC9 (exosome component 9)
- HMGB2 (high mobility group box 2)
- CAPZA1 (capping actin protein of muscle Z-line subunit alpha 1)
- RFWD3 (ring finger and WD repeat domain 3)
- TAF5 (TATA-box binding protein associated factor 5)
- MCM5 (minichromosome maintenance complex component 5)
- NEDD1 (NEDD1 gamma-tubulin ring complex targeting factor)
- LMNB1 (lamin B1)
- VRK1 (VRK serine/threonine kinase 1)
- CENPH (centromere protein H)
- PNRC2 (proline rich nuclear receptor coactivator 2)
- MCM6 (minichromosome maintenance complex component 6)
- USP1 (ubiquitin specific peptidase 1)
- FAM76B (family with sequence similarity 76 member B)
- TFAM (transcription factor A, mitochondrial)
- PRIM1 (DNA primase subunit 1)
- LSM6 (LSM6 homolog, U6 small nuclear RNA and mRNA degradation associated)
- MTF2 (metal response element binding transcription factor 2)
- DDIAS (DNA damage induced apoptosis suppressor)
- NSL1 (NSL1 component of MIS12 kinetochore complex)
- SLBP (stem-loop histone mRNA binding protein)
- SRSF3 (serine and arginine rich splicing factor 3)
- CNOT10 (CCR4-NOT transcription complex subunit 10)
- POC5 (POC5 centriolar protein)
- NUP54 (nucleoporin 54)
- CNOT8 (CCR4-NOT transcription complex subunit 8)
- NUP107 (nucleoporin 107)
